# brittle cornea syndrome 2

Organism: Mus musculus
Source: Alliance of Genome Resources disease annotations
Evidence codes: IEA electronic annotation

An Ehlers-Danlos syndrome that has material basis in homozygous mutation in the PRDM5 gene on chromosome 4q27.

Associated genes (1):
- Prdm5 (PR domain containing 5): implicated via orthology, IEA based on PRDM5 (Hsa)

Identifier: DOID:0080729
Synonyms: BCS2
Parent terms: is a autosomal recessive disease; is a scleral disease; is a Brittle Cornea Syndrome
